Gene list: METTL20
Species: Homo sapiens
Database: Harmonizome dataset Pathway Commons Protein-Protein Interactions
Description: methyltransferase like 20.  (NCBI Entrez Gene Database, 254013)
Link: http://www.ncbi.nlm.nih.gov/gene/254013
Set type: interacting protein
Association: protein-protein associations from low-throughput or high-throughput protein-protein interaction data
Measurement: association by data aggregation

Genes (9):
TUBB4A, CCT3, UBAP2L, HSPA8, HSPD1, CCT8, HSPA5, TUBB2A, CCT6A
